Compounds and their targets, Probes & Drugs
Organism: Homo sapiens

PD194959: PUP1 (inhibitor; covalent); PRE2 (inhibitor; covalent); PRE3 (inhibitor; covalent)
PD194961: PUP1 (inhibitor; covalent); PRE2 (inhibitor; covalent); PRE3 (inhibitor; covalent)
PD195459: PUP1 (inhibitor; covalent); PRE2 (inhibitor; covalent); PRE3 (inhibitor; covalent)
PD195467: PUP1 (inhibitor; covalent); PRE2 (inhibitor; covalent); PRE3 (inhibitor; covalent)
PD195576: PUP1 (inhibitor; covalent); PRE2 (inhibitor; covalent); PRE3 (inhibitor; covalent)
PD193761: PUP1 (inhibitor; covalent); PRE2 (inhibitor; covalent); PSMB7 (inhibitor; covalent)
PD193262: PUP1 (inhibitor; covalent); PRE3 (inhibitor; covalent); PRE2 (inhibitor; covalent)
NSC 152742: PVDQ (biochemical pActivity 5.14)
PD228600: PVDQ (biochemical pActivity 5.43; cellular pActivity 4.54)
ML318 Analog: PVDQ (biochemical pActivity 6.43)
ML318 Analog: PVDQ (biochemical pActivity 6.52); FTL (biochemical pActivity 4.35)
ML318 Analog: PVDQ (biochemical pActivity 7.22)
ML318 Analog: PVDQ (biochemical pActivity 7.4); FTL (biochemical pActivity 4.4)
ML318: PVDQ (biochemical pActivity 7.7)
ML318 Analog: PVDQ (biochemical pActivity 8.0)
PD194323: PVDQ (inhibitor; covalent)
PD194761: PVDQ (inhibitor; covalent)
PD194765: PVDQ (inhibitor; covalent)
PD194769: PVDQ (inhibitor; covalent)
Pyruvate Carboxylase-IN-5: PYCA (biochemical pActivity 5.47)
PD059576: PYGB (biochemical pActivity 4.1); PYGM (inhibitor)
PD193828: PYGB (biochemical pActivity 4.4); CEL5D (inhibitor; covalent)
PD059518: PYGB (biochemical pActivity 4.8); PYGM (biochemical pActivity 4.8)
PD127737: PYGL (biochemical pActivity 5.75)
PD006530: PYGL (biochemical pActivity 5.89); PYGM (inhibitor; biochemical pActivity 6.05)
PD005717: PYGL (biochemical pActivity 6.5)
CP-91149: PYGL (biochemical pActivity 6.96; cellular pActivity 7.09)
PD007415: PYGL (biochemical pActivity 7.13)
Glycogen Phosphorylase Inhibitor: PYGL (biochemical pActivity 7.28)
PD007276: PYGL (biochemical pActivity 7.35)
PD132624: PYGL (biochemical pActivity 7.4)
GPi 688: PYGL (biochemical pActivity 7.54)
PD004844: PYGL (biochemical pActivity 7.64)
PD128328: PYGL (biochemical pActivity 7.7)
CP-526423: PYGL (biochemical pActivity 8.22)
PD127874: PYGL (biochemical pActivity 8.3)
Corosolic Acid ?: PYGM (biochemical pActivity 4.08)
Bayogenin: PYGM (biochemical pActivity 4.17)
MRE 269: PYGM (biochemical pActivity 4.24)
URSONIC ACID: PYGM (biochemical pActivity 4.24)
